Ganglion cell, Retina
Homo sapiens, CellMarker 2.0

Cell Ontology: CL:0000740
Papers: Single-Cell Transcriptomic Comparison of Human Fetal Retina, hPSC-Derived Retinal Organoids, and Long-Term Retinal Cultures. Cell reports 2020 (PMID 32023475)
Tissue: Retina
Condition: normal

Marker genes (1):
- SNCG (synuclein gamma): experiment (PMID 32023475)
